Venous hypertension
Homo sapiens, DisGeNET, all sources

UMLS: C0340766
Class: Disease or Syndrome

Score below 0.1, mostly text-mined (9):
CSF2, GABPA, LAMC2, MMP3, NFE2L2, SERPINE1, SERPINB2, TP53, VEGFA
